Gene list: autophagosomal
Species: Homo sapiens
Database: Harmonizome dataset GeneRIF Biological Term Annotations
Set type: biological term
Association: gene-biological term associations from literature-supported statements describing functions of genes
Measurement: association by literature curation

Genes (7):
UBQLN1 SOD1 TARDBP WIPI2 STX17 MAP1LC3A NCOA4
